Organism: Homo sapiens
Source: miEAA, KEGG mature

microRNAs (954):
hsa-miR-301b-3p hsa-miR-6845-3p hsa-miR-578 hsa-miR-4756-5p hsa-miR-3177-3p hsa-miR-1180-3p hsa-miR-4799-5p hsa-miR-4478 hsa-miR-568 hsa-miR-873-5p hsa-miR-19a-3p hsa-miR-6778-5p hsa-miR-3672 hsa-miR-4793-3p hsa-miR-4458 hsa-miR-6741-3p hsa-miR-610 hsa-miR-514b-5p hsa-miR-4533 hsa-miR-6797-5p hsa-miR-1470 hsa-miR-1249-5p hsa-miR-302d-3p hsa-miR-3928-3p hsa-miR-7111-5p
hsa-miR-197-3p hsa-miR-374a-3p hsa-miR-3184-5p hsa-miR-5586-3p hsa-miR-3662 hsa-miR-425-5p hsa-miR-491-5p hsa-miR-6772-3p hsa-miR-432-3p hsa-miR-155-5p hsa-miR-1247-3p hsa-miR-4738-3p hsa-miR-7108-5p hsa-miR-185-3p hsa-miR-6131 hsa-miR-346 hsa-miR-6810-5p hsa-miR-6829-5p hsa-miR-6507-3p hsa-miR-6795-5p hsa-miR-5194 hsa-miR-6822-3p hsa-miR-6812-3p hsa-miR-4271 hsa-miR-4492
hsa-miR-326 hsa-miR-328-3p hsa-miR-6829-3p hsa-miR-5009-5p hsa-miR-5001-5p hsa-miR-6893-3p hsa-miR-548aj-3p hsa-miR-8065 hsa-miR-148b-3p hsa-miR-6506-5p hsa-miR-6821-3p hsa-miR-4281 hsa-miR-3907 hsa-miR-4282 hsa-miR-3616-3p hsa-miR-6777-3p hsa-miR-27b-3p hsa-miR-374b-5p hsa-miR-4770 hsa-miR-6880-5p hsa-miR-4722-3p hsa-miR-6870-5p hsa-miR-582-3p hsa-miR-1250-3p hsa-miR-6788-5p
hsa-miR-6895-3p hsa-miR-504-3p hsa-miR-1-3p hsa-miR-153-5p hsa-miR-376c-3p hsa-miR-6742-3p hsa-miR-4298 hsa-miR-1301-3p hsa-miR-4646-3p hsa-miR-92b-3p hsa-miR-135b-5p hsa-miR-6780a-3p hsa-miR-548t-3p hsa-miR-4531 hsa-miR-4701-3p hsa-miR-4311 hsa-miR-3153 hsa-miR-8082 hsa-miR-517-5p hsa-miR-296-3p hsa-miR-338-3p hsa-miR-6758-5p hsa-miR-33b-5p hsa-miR-210-3p hsa-miR-576-5p
hsa-miR-3944-5p hsa-miR-106b-5p hsa-miR-1225-3p hsa-miR-552-3p hsa-miR-4476 hsa-miR-4765 hsa-let-7f-2-3p hsa-miR-935 hsa-let-7a-5p hsa-miR-4791 hsa-miR-627-3p hsa-miR-92a-2-5p hsa-miR-1179 hsa-miR-942-5p hsa-miR-3622b-3p hsa-miR-6883-3p hsa-miR-802 hsa-miR-6850-5p hsa-miR-4789-3p hsa-miR-567 hsa-miR-4654 hsa-miR-3614-5p hsa-miR-30b-3p hsa-miR-675-5p hsa-miR-5698
hsa-miR-373-5p hsa-miR-6793-3p hsa-miR-1228-3p hsa-miR-1281 hsa-miR-3688-3p hsa-miR-125a-3p hsa-miR-6834-5p hsa-miR-26b-5p hsa-miR-4796-3p hsa-let-7g-5p hsa-miR-9-3p hsa-miR-195-5p hsa-miR-6081 hsa-miR-3622a-3p hsa-miR-4466 hsa-miR-382-3p hsa-miR-363-3p hsa-miR-595 hsa-miR-4433b-5p hsa-miR-548ah-5p hsa-miR-6089 hsa-miR-4632-5p hsa-miR-4727-5p hsa-miR-3927-3p hsa-miR-548f-3p
hsa-miR-199a-5p hsa-miR-7977 hsa-miR-6745 hsa-miR-497-5p hsa-miR-556-5p hsa-miR-7110-3p hsa-miR-302c-3p hsa-miR-4276 hsa-miR-5683 hsa-miR-323b-5p hsa-miR-410-5p hsa-miR-378g hsa-miR-4279 hsa-miR-5692a hsa-miR-23a-3p hsa-miR-892a hsa-miR-128-3p hsa-miR-7107-5p hsa-miR-4436a hsa-miR-129-2-3p hsa-miR-365a-3p hsa-miR-493-3p hsa-miR-320e hsa-miR-8080 hsa-miR-181a-2-3p
hsa-miR-6728-3p hsa-miR-711 hsa-let-7c-5p hsa-miR-96-5p hsa-miR-761 hsa-miR-4284 hsa-miR-1296-3p hsa-miR-939-3p hsa-miR-4447 hsa-miR-520h hsa-miR-4504 hsa-miR-7150 hsa-miR-4763-3p hsa-miR-6856-5p hsa-miR-5196-5p hsa-miR-6841-5p hsa-miR-4725-3p hsa-miR-363-5p hsa-miR-6754-5p hsa-miR-4803 hsa-miR-6756-5p hsa-miR-8085 hsa-miR-8077 hsa-miR-4762-5p hsa-miR-3145-5p
hsa-miR-7162-3p hsa-miR-1914-3p hsa-miR-25-3p hsa-miR-6850-3p hsa-miR-1307-3p hsa-miR-564 hsa-miR-129-5p hsa-let-7i-5p hsa-miR-130a-3p hsa-miR-2110 hsa-miR-3909 hsa-miR-4693-5p hsa-miR-30e-3p hsa-miR-6510-3p hsa-miR-1304-3p hsa-miR-3977 hsa-miR-499b-3p hsa-miR-34a-3p hsa-miR-6720-5p hsa-miR-4691-3p hsa-miR-6818-3p hsa-miR-6836-3p hsa-miR-8057 hsa-miR-519b-5p hsa-miR-7154-3p
hsa-miR-1976 hsa-miR-1913 hsa-miR-6129 hsa-miR-424-5p hsa-miR-6813-5p hsa-miR-199b-3p hsa-miR-524-5p hsa-miR-6851-5p hsa-miR-593-3p hsa-miR-1275 hsa-miR-2861 hsa-miR-4451 hsa-miR-4736 hsa-miR-6735-5p hsa-miR-4286 hsa-miR-450b-3p hsa-miR-4498 hsa-miR-1255a hsa-miR-1207-5p hsa-miR-106b-3p hsa-miR-522-5p hsa-miR-8064 hsa-miR-574-5p hsa-miR-21-5p hsa-miR-4319
hsa-miR-3160-3p hsa-miR-4430 hsa-miR-30a-5p hsa-miR-2276-5p hsa-miR-8060 hsa-miR-7153-3p hsa-miR-6805-5p hsa-miR-6764-5p hsa-miR-6832-5p hsa-miR-5193 hsa-miR-6133 hsa-miR-1915-3p hsa-miR-4703-3p hsa-miR-4707-3p hsa-miR-619-5p hsa-miR-3187-5p hsa-miR-190a-5p hsa-miR-26a-1-3p hsa-miR-4269 hsa-miR-29b-2-5p hsa-miR-200a-5p hsa-miR-33a-5p hsa-miR-6755-5p hsa-miR-324-5p hsa-miR-144-3p
hsa-miR-20a-3p hsa-miR-7151-5p hsa-miR-6843-3p hsa-miR-3605-5p hsa-miR-4797-5p hsa-miR-4263 hsa-miR-199a-3p hsa-miR-548aa hsa-miR-665 hsa-miR-133b hsa-miR-4649-5p hsa-miR-6894-5p hsa-miR-6785-5p hsa-miR-644a hsa-miR-6831-5p hsa-miR-6780b-5p hsa-miR-4516 hsa-miR-508-5p hsa-miR-5582-5p hsa-miR-1199-5p hsa-miR-27a-3p hsa-miR-519d-3p hsa-miR-6790-3p hsa-miR-151a-5p hsa-miR-4443
hsa-miR-5008-5p hsa-miR-3622b-5p hsa-miR-454-5p hsa-miR-4500 hsa-miR-214-3p hsa-miR-8089 hsa-miR-1302 hsa-miR-1205 hsa-miR-1255b-5p hsa-let-7a-3p hsa-miR-4534 hsa-miR-3116 hsa-miR-526b-3p hsa-miR-6515-5p hsa-miR-4758-5p hsa-miR-32-5p hsa-miR-6873-5p hsa-miR-302b-3p hsa-miR-5697 hsa-miR-193b-3p hsa-miR-5000-5p hsa-miR-6727-3p hsa-miR-216a-3p hsa-miR-4536-3p hsa-miR-30a-3p
hsa-miR-6733-3p hsa-miR-17-3p hsa-miR-297 hsa-miR-7847-3p hsa-miR-499a-3p hsa-miR-523-5p hsa-miR-5197-5p hsa-miR-608 hsa-miR-6830-5p hsa-miR-329-3p hsa-miR-649 hsa-miR-616-5p hsa-miR-8485 hsa-miR-4305 hsa-miR-6165 hsa-miR-10b-5p hsa-miR-3688-5p hsa-miR-4525 hsa-miR-657 hsa-miR-766-3p hsa-miR-7161-5p hsa-miR-759 hsa-miR-5003-3p hsa-miR-520g-5p hsa-miR-5571-5p
hsa-miR-539-3p hsa-miR-7703 hsa-miR-4648 hsa-miR-585-5p hsa-miR-6079 hsa-miR-1297 hsa-miR-548x-3p hsa-miR-6875-5p hsa-miR-4302 hsa-miR-1265 hsa-miR-520c-3p hsa-miR-1255b-2-3p hsa-miR-4684-5p hsa-miR-1260b hsa-miR-3922-3p hsa-miR-3165 hsa-miR-6801-5p hsa-miR-3675-5p hsa-miR-4713-3p hsa-miR-5589-5p hsa-miR-30c-1-3p hsa-miR-371b-5p hsa-miR-4635 hsa-miR-6867-5p hsa-miR-6835-3p
hsa-miR-372-5p hsa-miR-8087 hsa-miR-4662a-3p hsa-miR-3689c hsa-miR-143-5p hsa-miR-98-5p hsa-miR-942-3p hsa-miR-129-1-3p hsa-miR-4777-5p hsa-miR-22-5p hsa-miR-1226-3p hsa-miR-186-5p hsa-miR-548am-3p hsa-miR-4772-3p hsa-miR-190a-3p hsa-miR-548j-3p hsa-miR-6860 hsa-miR-4638-5p hsa-miR-324-3p hsa-miR-125a-5p hsa-miR-99a-5p hsa-miR-423-3p hsa-miR-383-5p hsa-miR-4761-5p hsa-miR-5682
hsa-miR-671-5p hsa-miR-202-5p hsa-miR-4722-5p hsa-miR-6509-3p hsa-miR-1262 hsa-miR-4434 hsa-miR-3619-5p hsa-miR-1252-5p hsa-miR-6752-5p hsa-miR-548n hsa-miR-4487 hsa-miR-512-3p hsa-miR-3191-3p hsa-miR-5089-5p hsa-miR-215-5p hsa-miR-6847-5p hsa-miR-454-3p hsa-miR-377-5p hsa-miR-6086 hsa-miR-4530 hsa-miR-200b-3p hsa-miR-664a-3p hsa-miR-20a-5p hsa-miR-124-3p hsa-miR-3198
hsa-miR-548az-5p hsa-miR-769-5p hsa-miR-3646 hsa-miR-4764-5p hsa-miR-18a-3p hsa-miR-6515-3p hsa-miR-15a-5p hsa-miR-542-3p hsa-miR-4666a-3p hsa-miR-6852-5p hsa-miR-4768-3p hsa-miR-3176 hsa-miR-4464 hsa-miR-6783-3p hsa-miR-3189-5p hsa-miR-1587 hsa-miR-7-5p hsa-miR-7110-5p hsa-miR-5192 hsa-miR-6716-5p hsa-miR-548ap-3p hsa-miR-518f-5p hsa-miR-4651 hsa-miR-19b-3p hsa-miR-5004-3p
hsa-miR-6732-5p hsa-miR-30c-5p hsa-miR-301a-3p hsa-miR-6751-3p hsa-miR-3201 hsa-miR-4697-3p hsa-miR-5690 hsa-miR-765 hsa-miR-548a-3p hsa-miR-320a-3p hsa-miR-6760-5p hsa-miR-501-5p hsa-miR-6736-5p hsa-miR-3665 hsa-miR-100-5p hsa-miR-93-5p hsa-miR-6876-5p hsa-miR-300 hsa-miR-640 hsa-miR-30c-2-3p hsa-miR-2116-3p hsa-miR-548ao-5p hsa-miR-6890-3p hsa-miR-1229-3p hsa-miR-548u
hsa-miR-4465 hsa-miR-133a-3p hsa-miR-3615 hsa-let-7d-5p hsa-miR-544b hsa-miR-4275 hsa-miR-2277-3p hsa-miR-5007-5p hsa-miR-433-3p hsa-miR-4666a-5p hsa-miR-15b-5p hsa-miR-548c-3p hsa-miR-6780a-5p hsa-miR-3202 hsa-miR-423-5p hsa-let-7f-1-3p hsa-miR-6871-3p hsa-miR-340-5p hsa-miR-6758-3p hsa-miR-5589-3p hsa-miR-3934-5p hsa-miR-4748 hsa-miR-520c-5p hsa-miR-4268 hsa-miR-4744
hsa-miR-3613-3p hsa-miR-6887-5p hsa-miR-34c-5p hsa-miR-603 hsa-miR-625-5p hsa-miR-637 hsa-miR-890 hsa-miR-4472 hsa-miR-4474-3p hsa-miR-638 hsa-miR-449a hsa-miR-1306-5p hsa-miR-3913-3p hsa-miR-5190 hsa-miR-3119 hsa-miR-7112-5p hsa-miR-6770-5p hsa-miR-3187-3p hsa-miR-5699-5p hsa-miR-6512-3p hsa-miR-6890-5p hsa-miR-519c-5p hsa-miR-520g-3p hsa-miR-4496 hsa-miR-10a-5p
hsa-miR-4505 hsa-miR-302e hsa-miR-766-5p hsa-miR-3133 hsa-miR-6088 hsa-miR-149-3p hsa-miR-767-5p hsa-miR-369-3p hsa-miR-744-5p hsa-miR-548e-3p hsa-miR-185-5p hsa-miR-6733-5p hsa-miR-576-3p hsa-miR-98-3p hsa-miR-383-3p hsa-miR-519a-5p hsa-miR-4787-5p hsa-miR-6779-5p hsa-let-7b-5p hsa-miR-589-5p hsa-miR-4728-5p hsa-miR-4667-5p hsa-miR-374a-5p hsa-miR-6069 hsa-miR-4741
hsa-miR-1286 hsa-miR-5011-5p hsa-miR-140-3p hsa-miR-190b-5p hsa-miR-4318 hsa-miR-6744-3p hsa-miR-4708-5p hsa-miR-4306 hsa-miR-642a-5p hsa-miR-5189-5p hsa-miR-27b-5p hsa-miR-373-3p hsa-miR-4524b-3p hsa-miR-4700-5p hsa-miR-6871-5p hsa-miR-4754 hsa-miR-6510-5p hsa-miR-93-3p hsa-miR-7159-3p hsa-miR-143-3p hsa-miR-330-5p hsa-miR-4698 hsa-miR-1468-5p hsa-miR-3663-5p hsa-miR-23b-3p
hsa-miR-4694-3p hsa-miR-510-3p hsa-miR-3666 hsa-miR-4769-5p hsa-miR-6760-3p hsa-miR-6743-5p hsa-miR-607 hsa-miR-335-5p hsa-miR-6739-5p hsa-miR-5196-3p hsa-miR-5580-3p hsa-miR-181a-5p hsa-miR-181b-5p hsa-miR-6801-3p hsa-miR-6872-3p hsa-miR-6077 hsa-miR-3162-5p hsa-miR-6499-3p hsa-miR-4488 hsa-miR-6861-5p hsa-miR-8063 hsa-miR-20b-3p hsa-miR-4793-5p hsa-miR-3157-5p hsa-miR-4486
hsa-miR-4252 hsa-miR-1283 hsa-miR-4524a-3p hsa-miR-374c-3p hsa-miR-6878-3p hsa-miR-561-5p hsa-miR-6778-3p hsa-miR-3185 hsa-miR-573 hsa-miR-4739 hsa-miR-378a-3p hsa-miR-6776-5p hsa-miR-4433a-5p hsa-miR-409-3p hsa-miR-8068 hsa-miR-16-5p hsa-miR-650 hsa-miR-6124 hsa-miR-6840-3p hsa-miR-6852-3p hsa-miR-186-3p hsa-miR-518d-5p hsa-miR-1288-5p hsa-miR-370-3p hsa-miR-4726-3p
hsa-miR-107 hsa-miR-193b-5p hsa-miR-3149 hsa-miR-4675 hsa-miR-142-5p hsa-miR-653-5p hsa-miR-3620-5p hsa-miR-8079 hsa-miR-4441 hsa-miR-5001-3p hsa-miR-92b-5p hsa-miR-3681-3p hsa-miR-8075 hsa-miR-513c-5p hsa-miR-17-5p hsa-miR-6892-3p hsa-miR-634 hsa-miR-4705 hsa-miR-4656 hsa-miR-548at-5p hsa-miR-489-3p hsa-miR-7106-5p hsa-miR-6838-3p hsa-miR-4436b-3p hsa-miR-4444
hsa-miR-6849-3p hsa-miR-4732-5p hsa-miR-106a-5p hsa-miR-762 hsa-miR-4670-3p hsa-miR-34a-5p hsa-miR-371a-5p hsa-miR-222-3p hsa-miR-6817-3p hsa-miR-335-3p hsa-miR-4280 hsa-miR-4652-5p hsa-miR-548ar-3p hsa-miR-26b-3p hsa-miR-1295b-3p hsa-let-7f-5p hsa-miR-1237-5p hsa-miR-3929 hsa-miR-135a-3p hsa-miR-3144-5p hsa-miR-622 hsa-miR-4485-5p hsa-miR-4295 hsa-miR-34b-3p hsa-miR-106a-3p
hsa-miR-4325 hsa-miR-1285-3p hsa-miR-4690-5p hsa-miR-4290 hsa-miR-891a-3p hsa-miR-151b hsa-miR-26a-5p hsa-miR-410-3p hsa-miR-6752-3p hsa-miR-184 hsa-miR-1234-3p hsa-miR-548au-3p hsa-miR-668-5p hsa-let-7e-5p hsa-miR-6864-3p hsa-miR-7515 hsa-miR-196a-5p hsa-miR-4639-3p hsa-miR-3674 hsa-miR-6734-5p hsa-miR-6861-3p hsa-miR-5590-3p hsa-miR-645 hsa-miR-4270 hsa-miR-6846-5p
hsa-miR-4715-3p hsa-miR-6831-3p hsa-miR-577 hsa-miR-548e-5p hsa-miR-141-3p hsa-miR-3652 hsa-miR-204-5p hsa-miR-6881-3p hsa-miR-136-3p hsa-miR-6807-5p hsa-miR-3163 hsa-miR-570-3p hsa-miR-302a-5p hsa-miR-96-3p hsa-miR-4650-5p hsa-miR-484 hsa-miR-342-5p hsa-miR-4510 hsa-miR-6865-5p hsa-miR-4448 hsa-miR-6848-3p hsa-miR-548t-5p hsa-miR-149-5p hsa-miR-6799-5p hsa-miR-1251-5p
hsa-miR-132-3p hsa-miR-92a-3p hsa-miR-548b-3p hsa-miR-1273h-5p hsa-miR-4309 hsa-miR-7114-5p hsa-miR-6082 hsa-miR-486-3p hsa-miR-3612 hsa-miR-511-3p hsa-miR-582-5p hsa-miR-661 hsa-miR-544a hsa-miR-103a-2-5p hsa-miR-6729-5p hsa-miR-135a-5p hsa-miR-1238-5p hsa-miR-6878-5p hsa-miR-6883-5p hsa-miR-1185-1-3p hsa-miR-548ax hsa-miR-4719 hsa-miR-6882-3p hsa-miR-5703 hsa-miR-377-3p
hsa-miR-6838-5p hsa-miR-6085 hsa-miR-455-3p hsa-miR-4789-5p hsa-miR-483-3p hsa-miR-3934-3p hsa-miR-449b-5p hsa-miR-181c-5p hsa-miR-3689b-3p hsa-miR-548ah-3p hsa-miR-29c-3p hsa-miR-5000-3p hsa-miR-520d-3p hsa-miR-302a-3p hsa-miR-3689a-3p hsa-miR-3924 hsa-miR-320c hsa-miR-20b-5p hsa-miR-5087 hsa-miR-5787 hsa-miR-22-3p hsa-miR-6821-5p hsa-miR-5582-3p hsa-miR-1296-5p hsa-miR-375-3p
hsa-miR-6731-5p hsa-miR-4687-5p hsa-miR-6127 hsa-miR-218-5p hsa-miR-4665-5p hsa-miR-3135b hsa-miR-6869-5p hsa-miR-6500-3p hsa-miR-2467-3p hsa-miR-330-3p hsa-miR-526a-5p hsa-miR-3134 hsa-miR-1185-2-3p hsa-miR-4723-5p hsa-miR-7843-5p hsa-miR-548ae-3p hsa-miR-30d-3p hsa-miR-520d-5p hsa-miR-1245a hsa-miR-652-3p hsa-miR-6744-5p hsa-miR-24-3p hsa-miR-4253 hsa-miR-4677-5p hsa-miR-320b
hsa-miR-1277-5p hsa-miR-6747-3p hsa-miR-3148 hsa-miR-204-3p hsa-miR-4481 hsa-miR-6730-5p hsa-miR-139-5p hsa-miR-3945 hsa-miR-520b-3p hsa-miR-196b-5p hsa-miR-191-5p hsa-let-7b-3p hsa-miR-4330 hsa-miR-5010-5p hsa-miR-181d-5p hsa-miR-1226-5p hsa-miR-6816-3p hsa-miR-764 hsa-miR-541-5p hsa-miR-505-5p hsa-miR-6794-3p hsa-miR-4688 hsa-miR-381-3p hsa-miR-3618 hsa-miR-4645-3p
hsa-miR-4482-3p hsa-miR-4257 hsa-miR-7845-5p hsa-miR-612 hsa-miR-4697-5p hsa-miR-4745-5p hsa-miR-4786-5p hsa-miR-99b-5p hsa-miR-3179 hsa-miR-4695-5p hsa-miR-877-3p hsa-miR-520e-3p hsa-miR-200b-5p hsa-miR-1245b-3p hsa-miR-554 hsa-miR-6130 hsa-miR-130b-3p hsa-miR-6072 hsa-miR-4536-5p hsa-miR-3689d hsa-miR-6720-3p hsa-miR-6715b-5p hsa-miR-549a-3p hsa-miR-8070 hsa-miR-378a-5p
hsa-miR-122-5p hsa-miR-7106-3p hsa-miR-4717-5p hsa-miR-6804-5p hsa-miR-194-3p hsa-miR-8055 hsa-miR-4519 hsa-miR-203a-3p hsa-miR-1343-3p hsa-miR-483-5p hsa-miR-6815-5p hsa-miR-6738-5p hsa-miR-1-5p hsa-miR-6844 hsa-miR-192-5p hsa-miR-3650 hsa-miR-34c-3p hsa-miR-934 hsa-miR-494-5p hsa-miR-1321 hsa-miR-372-3p hsa-miR-676-5p hsa-miR-1266-3p hsa-miR-1253 hsa-miR-6765-3p
hsa-miR-3925-3p hsa-miR-6842-5p hsa-miR-4509 hsa-miR-6848-5p hsa-miR-8076 hsa-miR-6757-3p hsa-miR-4668-5p hsa-miR-1305 hsa-miR-3622a-5p hsa-miR-6862-5p hsa-miR-4254 hsa-miR-4646-5p hsa-miR-5585-5p hsa-miR-3609 hsa-miR-4795-3p hsa-miR-125b-5p hsa-miR-3616-5p hsa-miR-6749-3p hsa-miR-1244 hsa-miR-221-3p hsa-miR-548aq-3p hsa-miR-6721-5p hsa-miR-223-5p hsa-miR-6074 hsa-miR-8058
hsa-miR-103a-3p hsa-miR-340-3p hsa-miR-3659 hsa-miR-4727-3p hsa-miR-873-3p hsa-miR-6734-3p hsa-miR-2116-5p hsa-miR-3667-3p hsa-miR-4644 hsa-miR-365b-3p hsa-miR-4758-3p hsa-miR-1298-3p hsa-miR-4283 hsa-miR-6791-3p hsa-miR-1227-3p hsa-miR-3129-5p hsa-miR-3941 hsa-miR-1233-5p hsa-miR-4709-3p hsa-miR-196b-3p hsa-miR-4731-5p hsa-miR-760 hsa-miR-6779-3p hsa-miR-367-3p hsa-miR-5585-3p
hsa-miR-498-5p hsa-miR-518e-5p hsa-miR-6766-5p hsa-miR-6516-5p hsa-miR-4747-5p hsa-miR-130b-5p hsa-miR-548az-3p hsa-miR-6891-3p hsa-miR-513a-5p hsa-miR-520a-3p hsa-miR-362-3p hsa-miR-145-5p hsa-miR-6738-3p hsa-miR-558 hsa-miR-212-5p hsa-miR-6879-5p hsa-miR-485-3p hsa-miR-331-3p hsa-miR-4757-5p hsa-miR-3126-5p hsa-miR-593-5p hsa-miR-150-5p hsa-miR-200a-3p hsa-miR-615-3p hsa-miR-6134
hsa-miR-769-3p hsa-miR-4728-3p hsa-miR-6810-3p hsa-miR-4468

microRNA set: Glycolysis / Gluconeogenesis
